# Macrophages, Breast

Organism: Mus musculus
Source: singleCellBase
Tissue: Breast

Markers, PMID 30042390 (2):
- Ptprc (protein tyrosine phosphatase receptor type C)
- Cd68 (CD68 antigen)

Markers, PMID 31152164 (1):
- Ms4a7 (membrane-spanning 4-domains, subfamily A, member 7)

Markers, PMID 31611701 (3):
- Adgre1 (adhesion G protein-coupled receptor E1)
- Cd14 (CD14 antigen)
- Fcgr1 (Fc receptor, IgG, high affinity I)

Markers, PMID 32188939 (4):
Adgrd1 Csf1r Itgam Msr1

Papers: Targeting stromal remodeling and cancer stem cell plasticity overcomes chemoresistance in triple negative breast cancer | High-throughput single-cell ChIP-seq identifies heterogeneity of chromatin states in breast cancer | Multiplexed activation of endogenous genes by CRISPRa elicits potent anti-tumor immunity | A bioorthogonal system reveals antitumour immune function of pyroptosis
